Organism: Homo sapiens
Source: Enrichr library Rare Diseases AutoRIF ARCHS4 Predictions
Set type: genes associated with a disease
Resource: https://amp.pharm.mssm.edu/geneshot/

Genes (200):
AASS, ABI2, AC008686.1, ACVR2B, ADGRL2, ADH5, AGO1, ALDH7A1, ARHGEF10, ARID3B, ARK2C, ARL3, AUTS2, BEX3, BMPR1A, BPHL, CA14, CACHD1, CACNG7, CBX1, CBX2, CBX5, CCDC150, CDH2, CECR2,
CENPV, CHD7, CHEK1, CNTNAP2, COL2A1, COL4A6, COL9A1, CSRP2, CXADR, DHX36, DIPK2A, DMRTA1, DNMT3A, DPPA4, DPYSL4, DRAXIN, DYNLT2B, EFNA5, EFS, EMX2, ENAH, EPHA4, FAM161A, FANCD2, FBN3,
FEZF1, FGFBP3, FGFR1, FGFR2, FIGN, FKBP3, FOXG1, FZD3, FZD7, GAREM2, GDF11, GJC1, GLDC, GLI2, GLI3, GPC2, GREB1L, GTF2IP1, GULP1, HACD3, HAUS1, HELLS, HIP1, HMGB3, HNRNPA1,
IFT22, IFT81, IGDCC3, IGDCC4, IGF2BP1, IGF2BP2, IGF2BP3, IL17RD, KIAA1958, KLHL23, KNOP1, LHX5, LIN28A, LIN28B, LIX1, LRP2, LRP6, LRRN1, MACROH2A2, MAGED4B, MAP1B, MAP6, MDK, MEX3A, MFAP2,
MID1, MIR1915HG, MPDZ, MSANTD3-TMEFF1, MTA3, MTF2, MYEF2, MYH10, NASP, NINL, NIPSNAP1, NKAIN1, NKAIN4, NLGN4X, NOVA2, NR6A1, OTX1, OTX2, PANK1, PARD6B, PCGF2, PHF21B, PLAG1, PLCH1, PLEKHA5,
PLEKHG4B, POU2F1, POU3F3, PRTG, PSIP1, PTBP2, QSER1, RCN2, RCOR2, RFX3, RGMA, RND2, RNFT2, RPS15AP38, RSF1, SALL1, SALL2, SALL3, SALL4, SANBR, SBK1, SCRG1, SDK2, SEMA6A, SFRP1,
SFRP2, SINHCAF, SIX3, SKIDA1, SLC39A10, SLIT2, SMO, SNRPD1, SOX2, SOX21, SP8, SRGAP1, SRGAP3, STOX2, SUMO2, TCF7L1, TCF7L2, TEAD2, TET1, TLE4, TMEM97, TMEM98, TMSB15A, TNRC6A, TOX3,
TRIM24, TRIM45, TRIM71, TSPAN11, TSPAN6, TYRO3, USP44, VANGL2, WASF3, YWHAE, ZBTB8B, ZFHX4, ZIC2, ZIC3, ZIC5, ZNF121, ZNF423, ZNF462, ZNF493, ZNF521, ZNF532, ZNF618, ZNF677, ZNF714, ZNF738

Gene set: Microphthalmia syndromic 10
